hsa-miR-450a-1-3p
Homo sapiens, DIANA-TarBase v9

Targets supported by HITS-CLIP (243):
ACTN2, ACVR1, ADD2, ADGRL1, AFF4, AGFG1, AKAP6, AKIRIN2, ANAPC10, AP2B1, ARHGEF3, ARPC2, ATF2, ATP8A1, ATP9A, ATXN10, BAZ2B, BMPR2, CACNA2D1, CANX, CAPRIN2, CCDC85A, CCSER2, CD47, CDK19,
CHD9, CHUK, CKMT2, CLINT1, CLTC, CMBL, COPG2, CPD, CPEB1, CRIM1, CSMD1, CSRNP3, DCBLD2, DDR1, DGKB, DNAJA1, DNM3, DOLPP1, DOP1A, DPP6, DST, DSTYK, EIF3M, ENSG00000256206, ENSG00000259529,
ENSG00000260836, ENSG00000285713, ENTPD6, ERAP1, ERMN, EVI5L, FAT3, FBXW7, FKBP1A, FOXK2, FSTL1, FYN, GABBR2, GABRA5, GABRE, GDI2, GET3, GNAI2, GNAL, GNS, GOPC, GPHN, GPR155, GPR22, GPRASP2,
GRB2, GRIA3, GRID1, GSR, HECW1, IDH2, IP6K2, IPO9, ITFG1, KIAA0319, KIAA1549L, KIF21A, KLHL24, KMT5B, KTN1, LAMC1, LAMTOR3, LDB2, LINGO2, LRP1B, LRRC8D, LUC7L, MACF1, MAGED1, MAOA,
MAP1A, MAPK1, MARF1, MAT2A, MED13, MEGF9, MGA, MICOS10-NBL1, MRTFA, MTSS1, MYCBP2, NBAS, NBL1, NCAM1, NCOA1, NCOA7, NEO1, NFAT5, NFIB, NKTR, NLN, NOVA2, NPTXR, NR1D2, NR3C1,
NUFIP2, OGT, OSBP2, OSBPL1A, OTUD5, PABPC1, PABPC4, PAK3, PALS2, PCDH9, PCDHA1, PCDHA10, PCDHA11, PCDHA12, PCDHA13, PCDHA2, PCDHA3, PCDHA4, PCDHA5, PCDHA6, PCDHA7, PCDHA8, PCDHA9, PCDHAC1, PCDHAC2,
PCDHB6, PCNX1, PDCD4, PHF2, PHF3, PHF6, PHF8, PHYHIPL, PLEKHA5, PLK2, POLK, POLR3A, PPWD1, PRDM2, PRKAA1, PRPF19, PRPF8, PRRC2B, PRRC2C, PSMA1, PSMA4, PTEN, PTK2B, PTPRG, PTPRM,
PTPRZ1, PYROXD1, RAB10, RAB2A, RALGAPB, RANBP2, RASAL2, RBFOX1, RBM26, RBM39, RBM5, RBM6, RCAN2, RFX3, RFXAP, RGS7BP, RNF216, RNF31, RNPC3, RUSC2, RYR2, RYR3, SAP130, SCFD1, SEPTIN2,
SEZ6L2, SF3B2, SKIL, SLC24A2, SLC5A3, SLCO1A2, SMG7, SNTB1, SNX13, SORBS2, SREK1, SRP19, SRPK2, SS18L1, STAMBPL1, STT3B, SUCLA2, SYNRG, TAGLN3, TAOK1, TASOR, TENM2, TF, TMEM59, TOP2B,
TRMT10C, TSPYL4, TTC17, UBQLN2, UBR3, UNC13B, USP11, USP31, USP46, USP9X, VPS13A, VPS53, WDR47, WNK1, YWHAB, ZBTB2, ZFY, ZNF318
